maltose:proton symporter activity
Saccharomyces cerevisiae S288C, Gene Ontology annotations

Enables the transfer of a solute or solutes from one side of a membrane to the other according to the reaction: maltose(out) + H+(out) = maltose(in) + H+(in).

Identifier: GO:0005364
Synonyms: maltose:hydrogen symporter activity
Parent terms: is a carbohydrate:proton symporter activity; is a maltose transmembrane transporter activity
Aspect: molecular function
Evidence codes: IMP mutant phenotype

Genes annotated directly (1):
- MAL11 (alpha-glucoside permease): enables, IMP PMID:1999393; IMP PMID:8594329
